# MP_ABNORMAL_CARTILAGE_MORPHOLOGY

Organism: Mus musculus
Source: MSigDB 2026.2.Mm, Mammalian Phenotype Ontology

any structural anomaly of the nonvascular, resilient, flexible connective tissue found primarily in joints, walls of the thorax, and tubular structures, but which also comprises most of the skeleton in early fetal life

Members (334):
Acan, Acp5, Adam17, Adamts10, Adamts17, Adamtsl2, Aktip, Aldh1a2, Alpl, Alx1, Ank, Ano1, Arid5b, Arl6, Arsb, Asah1, Asap1, Atf2, Atp11a, Atp6v1h, Atp7a, B3glct, Bmal1, Bmp5, Bmp7,
Bmper, Bmpr1b, Bpnt2, Cacna1h, Cacna1s, Cant1, Casr, Cav1, Cbfb, Cbs, Ccn2, Ccn3, Ccp110, Cdkn1c, Cdon, Cemip, Chad, Chd4, Chrd, Chst11, Chsy1, Chuk, Cilk1, Clec2d, Clec3b,
Clec4a2, Cnn1, Col10a1, Col11a1, Col11a2, Col12a1, Col27a1, Col2a1, Col9a1, Comp, Creb3l2, Crim1, Crtap, Csf1, Csf1r, Csgalnact1, Ctnnb1, Ctsk, Ctsl, Cyp26b1, Cyp27b1, Ddrgk1, Derl2, Disp1, Dlx2,
Dlx5, Dlx6, Dmp1, Dnmt3a, Dph1, Dsg3, Dusp6, Dym, Ebf1, Ebf2, Ece1, Edil3, Edn1, Ednra, Ednrb, Egfr, Egr2, Enpp1, Errfi1, Esr1, Esr2, Etl4, Evc, Evc2, Ext1,
Ext2, Eya1, Fbln1, Fbn1, Fgf18, Fgf21, Fgf23, Fgf9, Fgfr1, Fgfr2, Fgfr3, Fgfrl1, Flnb, Flvcr1, Fmod, Fos, Fosl2, Foxc1, Foxc2, Foxi3, Fstl1, Fuz, G6pc1, Galns, Gas1,
Gas2l2, Gata3, Gdf5, Gdf6, Ggt1, Ghr, Glg1, Gli2, Gli3, Glrb, Gnptab, Gpc6, Gsc, Gsn, Gsx1, Gulo, Gusb, Hapln1, Hbegf, Hdac4, Hes7, Hgd, Hhat, Hoxa2, Hoxa3,
Hoxa5, Hoxc10, Hspg2, Hyal1, Idua, Ifitm5, Ift80, Igf1, Igf2, Igf2bp1, Ihh, Impa1, Intu, Irs1, Itga10, Itih5, Kat6b, Kdm6b, Kl, Ky, Lamc2, Lasp1, Lbr, Lep, Lgals3,
Lmx1b, Lrp4, Ltbp3, Matn1, Matn3, Mbtps2, Mecom, Med31, Memo1, Mesp2, Mex3c, Mgp, Mia, Mia3, Mir140, Mir455, Mitf, Mmp13, Mmp14, Mmp2, Mmp9, Morc2a, Msx2, Nabp2, Ncdn,
Nell1, Nfix, Nid2, Nkx2-1, Nkx3-2, Nlrp3, Norad, Nos3, Notum, Nppc, Npr2, Npr3, Opa3, Otx1, Otx2, P3h1, Papss2, Pax1, Pax6, Pax7, Pax9, Pbx1, Pbx4, Pcsk6, Pex7,
Pfas, Pgap1, Phex, Piga, Pign, Pitx1, Pitx2, Pkd1, Pkdcc, Platr4, Poc1a, Prdm16, Prg4, Prickle1, Prkar1a, Prkcd, Prkg2, Prrx1, Psph, Pstpip2, Pth, Pth1r, Pthlh, Ptpn2, Qrfpr,
Rai1, Rara, Rarg, Rb1, Rgn, Rgs10, Ror2, Rpl10a, Rspo2, Runx2, Rxra, Sall3, Satb2, Scube2, Sec23a, Sh3pxd2a, Shh, Sik3, Six1, Slc10a7, Slc20a2, Slc26a2, Slc29a1, Slc35a3, Slc35d1,
Slc37a4, Slc39a13, Slc39a14, Slc4a4, Smad2, Smad3, Smarcal1, Smpd3, Snap25, Socs2, Sox2, Sox9, Spart, Spin4, Spred2, Spry2, Src, Stac3, T, Tacc3, Tbx1, Tbx15, Tbx18, Tbx6, Tcirg1,
Tcof1, Ten1, Tent5a, Tgfbr1, Thra, Thrb, Tle4, Tm7sf2, Tmem107, Tmem263, Tmem53, Tnfrsf11a, Tnfrsf11b, Tnfsf11, Tnfsf14, Tnni2, Tnnt3, Tns3, Traf4, Trip11, Trp63, Trps1, Tshr, Tshz1, Twsg1,
Vax1, Vdr, Wnt5a, Wnt9a, Xylt1, Zeb1, Zfhx4, Zfp521, Zic3

Exact source: MP:0000163
